CTLA4 inhibitory signaling
Homo sapiens, Harmonizome dataset Reactome Pathways 2014

Link: http://www.reactome.org/PathwayBrowser/#/R-HSA-389513
Set type: pathway

Genes (22):
- PPP2CA (protein phosphatase 2 catalytic subunit alpha)
- PPP2R5E (protein phosphatase 2 regulatory subunit B'epsilon)
- FYN (FYN proto-oncogene, Src family tyrosine kinase)
- CD86 (CD86 molecule)
- PPP2R5C (protein phosphatase 2 regulatory subunit B'gamma)
- AKT1 (AKT serine/threonine kinase 1)
- CTLA4 (cytotoxic T-lymphocyte associated protein 4)
- PPP2R5A (protein phosphatase 2 regulatory subunit B'alpha)
- LYN (LYN proto-oncogene, Src family tyrosine kinase)
- PDPK1 (3-phosphoinositide dependent protein kinase 1)
- PPP2CB (protein phosphatase 2 catalytic subunit beta)
- AKT2 (AKT serine/threonine kinase 2)
- PPP2R1A (protein phosphatase 2 scaffold subunit Aalpha)
- CD80 (CD80 molecule)
- SRC (SRC proto-oncogene, non-receptor tyrosine kinase)
- YES1 (YES proto-oncogene 1, Src family tyrosine kinase)
- LCK (LCK proto-oncogene, Src family tyrosine kinase)
- PTPN11 (protein tyrosine phosphatase non-receptor type 11)
- PPP2R5B (protein phosphatase 2 regulatory subunit B'beta)
- PPP2R5D (protein phosphatase 2 regulatory subunit B'delta)
- AKT3 (AKT serine/threonine kinase 3)
- PPP2R1B (protein phosphatase 2 scaffold subunit Abeta)
